Organism: Caenorhabditis elegans
Source: WormEnrichr library Coexpression Predicted GO Cellular Component 2018
Set type: genes predicted for the term from their co-expression with genes already linked to it

Genes (107):
- apc-11 (Anaphase-promoting complex subunit 11)
- arv-1 (Protein ARV)
- ash-2 (B30.2/SPRY domain-containing protein;Set1/Ash2 histone methyltransferase complex subunit ash-2)
- atg-16.2 (Autophagic-related protein 16.2)
- bir-1 (Chromosomal passenger complex protein bir-1)
- blos-4 (Biogenesis of lysosome-related organelles complex 1 subunit 4)
- brc-1 (Breast cancer type 1 susceptibility protein homolog;RING-type E3 ubiquitin transferase BRCA1)
- cap-2 (F-actin-capping protein subunit beta)
- cdc-73 (Cell division cycle protein 73)
- ced-10 (Ras-related protein ced-10)
- cfap-20 (Cilia- and flagella-associated protein 20)
- cic-1 (Cyclin-C)
- cks-1 (Cyclin-dependent kinases regulatory subunit)
- cni-1 (Protein cornichon homolog 1)
- copz-1 (putative coatomer subunit zeta)
- coq-4 (Ubiquinone biosynthesis protein coq-4, mitochondrial)
- cox-5A (Cytochrome c oxidase subunit 5A, mitochondrial)
- csn-5 (COP9 signalosome complex subunit 5)
- cyn-11 (Peptidyl-prolyl cis-trans isomerase 11)
- dao-5 (Nucleolar protein dao-5)
- dib-1 (Thioredoxin-like protein)
- dpy-30 (Dosage compensation protein dpy-30)
- dscc-1 (Sister chromatid cohesion protein DCC1)
- dyrb-1 (Dynein light chain roadblock)
- elb-1 (Ubiquitin-like domain-containing protein)
- elof-1 (Transcription elongation factor 1 homolog)
- emg-1 (Ribosomal RNA small subunit methyltransferase nep-1)
- exos-7 (Ribosomal RNA-processing protein 42)
- F30A10.9 (PIN domain-containing protein)
- F52B11.2 (putative phosphomannomutase)
- F54E7.9 (N-terminal methionine N(alpha)-acetyltransferase NatE)
- fndc-1 (FUN14 domain-containing protein fndc-1)
- frh-1 (Frataxin, mitochondrial)
- glb-26 (Globin-like protein 26)
- grp-1 (GTP exchange factor for ARFs 1)
- hel-1 (Spliceosome RNA helicase DDX39B homolog)
- his-72 (Histone H3.3 type 2)
- hmg-1.2 (High mobility group protein 1.2)
- hrpa-1 (Heterogeneous nuclear ribonucleoprotein A1)
- hsb-1 (Heat shock factor-binding protein 1)
- htz-1 (Histone H2A.V)
- kin-10 (Casein kinase II subunit beta)
- knl-3 (Kinetochore NuLl)
- lido-9 (Alcohol dehydrogenase transcription factor myb/sant-like protein)
- lin-37 (uncharacterized protein)
- lin-54 (CRC domain-containing protein;Protein lin-54)
- lsm-1 (U6 snRNA-associated Sm-like protein LSm1)
- lsm-3 (U6 snRNA-associated Sm-like protein LSm3)
- mdf-2 (HORMA domain-containing protein;Mitotic spindle assembly checkpoint protein MAD2A)
- mdt-10 (Mediator of RNA polymerase II transcription subunit 10)
- mdt-18 (Mediator of RNA polymerase II transcription subunit 18)
- mei-1 (Meiotic spindle formation protein mei-1)
- memb-1 (Golgi SNAP receptor complex member 2 homolog memb-1)
- mif-3 (MIF-like protein mif-3)
- mig-2 (Ras-related C3 botulinum toxin substrate 1;Signal recognition particle protein)
- mrg-1 (Mortality factor related protein 1)
- mvb-12 (Multivesicular body subunit 12A)
- mxl-1 (Max-like protein 1)
- nfyb-1 (Nuclear transcription factor Y subunit nfyb-1)
- nhj-1 (MRG domain-containing protein)
- orc-2 (Origin recognition complex subunit 2)
- phip-1 (Sex-regulated protein janus-B)
- pig-1 (Maternal embryonic leucine zipper kinase)
- plp-1 (Transcriptional activator plp-1)
- pmlr-1 (FHA domain-containing protein)
- pot-1 (Protection of telomeres homolog 1)
- prel-1 (PRELI/MSF1 domain-containing protein)
- rbm-22 (Pre-mRNA-splicing factor RBM22)
- rer-1 (Protein RER1 homolog)
- rfk-1 (riboflavin kinase)
- rnf-121 (E3 ubiquitin ligase rnf-121)
- rnf-5 (E3 ubiquitin ligase rnf-5;RING finger protein 5;RING-type E3 ubiquitin transferase)
- rnp-2 (RRM domain-containing protein)
- rnp-3 (RRM domain-containing protein)
- rpb-10 (DNA-directed RNA polymerases I, II, and III subunit RPABC5)
- rpb-5 (DNA-directed RNA polymerases I, II, and III subunit RPABC1)
- rpb-7 (DNA-directed RNA polymerase II subunit RPB7)
- rpb-8 (putative DNA-directed RNA polymerases I, II, and III subunit RPABC3)
- rpoa-49 (RNA polymerase I associated factor, A49-like protein)
- rsp-4 (putative splicing factor, arginine/serine-rich 4)
- rsp-6 (putative splicing factor, arginine/serine-rich 6)
- sec-12 (WD_REPEATS_REGION domain-containing protein)
- sftb-6 (Splicing factor 3B subunit 6-like protein)
- ska-1 (SKA complex subunit 1)
- snfc-5 (SWI/SNF Subunit INI1 DNA binding domain-containing protein)
- snr-1 (Small nuclear ribonucleoprotein Sm D3)
- snr-3 (Sm domain-containing protein;putative small nuclear ribonucleoprotein Sm D1)
- snr-4 (putative small nuclear ribonucleoprotein Sm D2)
- snr-5 (putative small nuclear ribonucleoprotein F)
- snr-6 (putative small nuclear ribonucleoprotein E)
- snr-7 (putative small nuclear ribonucleoprotein G)
- snu-13 (Small nuclear ribonucleoprotein associated homolog 13)
- sorf-1 (Suppressor of organelle fusion 1)
- spcs-2 (Signal peptidase complex subunit 2)
- strd-1 (STE20-related kinase adapter protein strd-1)
- sys-1 (Beta-catenin homolog sys-1)
- T01C3.2 (Transcription and mRNA export factor ENY2)
- T07F10.3 (RRM domain-containing protein)
- taf-10 (Transcription initiation factor TFIID subunit 10)
- taf-13 (Transcription initiation factor TFIID subunit 13)
- trx-2 (Thioredoxin;putative thioredoxin-2)
- ubc-16 (Ubiquitin-conjugating enzyme E2 W)
- vhl-1 (von Hippel-Lindau tumor suppressor homolog)
- W09G3.8 (Immediate early response 3-interacting protein 1)
- wdr-46 (WD repeat-containing protein 46)
- Y48A6B.3 (Putative H/ACA ribonucleoprotein complex subunit 2-like protein)
- Y54G11A.9 (Core domain-containing protein)

Set: dynactin complex (GO:0005869)
